Organism: Homo sapiens
Source: Harmonizome dataset HMDB Metabolites of Enzymes
Set type: metabolite
Association: protein-metabolite associations by manual literature curation
Measurement: association by literature curation

Genes (77):
- ABCB4 (ATP binding cassette subfamily B member 4)
- APOA5 (apolipoprotein A5)
- ARFGAP1 (ARF GTPase activating protein 1)
- ATP10A (ATPase phospholipid transporting 10A (putative))
- ATP10B (ATPase phospholipid transporting 10B (putative))
- ATP10D (ATPase phospholipid transporting 10D (putative))
- ATP11A (ATPase phospholipid transporting 11A)
- ATP11B (ATPase phospholipid transporting 11B (putative))
- ATP11C (ATPase phospholipid transporting 11C (ATP11C blood group))
- ATP8A1 (ATPase phospholipid transporting 8A1)
- ATP8A2 (ATPase phospholipid transporting 8A2)
- ATP8B1 (ATPase phospholipid transporting 8B1)
- ATP8B2 (ATPase phospholipid transporting 8B2)
- ATP8B3 (ATPase phospholipid transporting 8B3)
- ATP8B4 (ATPase phospholipid transporting 8B4 (putative))
- ATP9A (ATPase phospholipid transporting 9A)
- BDH1 (3-hydroxybutyrate dehydrogenase 1)
- CEPT1 (choline/ethanolamine phosphotransferase 1)
- CHKA (choline kinase alpha)
- CHPT1 (choline phosphotransferase 1)
- CLC (Charcot-Leyden crystal galectin)
- LCAT (lecithin-cholesterol acyltransferase)
- LPCAT1 (lysophosphatidylcholine acyltransferase 1)
- LPCAT2 (lysophosphatidylcholine acyltransferase 2)
- LPCAT3 (lysophosphatidylcholine acyltransferase 3)
- LRAT (lecithin retinol acyltransferase)
- LYPLA1 (lysophospholipase 1)
- LYPLA2 (lysophospholipase 2)
- MOGAT2 (monoacylglycerol O-acyltransferase 2)
- PCTP (phosphatidylcholine transfer protein)
- PCYT1A (phosphate cytidylyltransferase 1A, choline)
- PCYT1B (phosphate cytidylyltransferase 1B, choline)
- PEBP1 (phosphatidylethanolamine binding protein 1)
- PEBP4 (phosphatidylethanolamine binding protein 4)
- PEMT (phosphatidylethanolamine N-methyltransferase)
- PITPNA (phosphatidylinositol transfer protein alpha)
- PITPNB (phosphatidylinositol transfer protein beta)
- PITPNM1 (phosphatidylinositol transfer protein membrane associated 1)
- PITPNM2 (phosphatidylinositol transfer protein membrane associated 2)
- PITPNM3 (PITPNM family member 3)
- PLA2G10 (phospholipase A2 group X)
- PLA2G12A (phospholipase A2 group XIIA)
- PLA2G12B (phospholipase A2 group XIIB)
- PLA2G15 (phospholipase A2 group XV)
- PLA2G1B (phospholipase A2 group IB)
- PLA2G2A (phospholipase A2 group IIA)
- PLA2G2C (phospholipase A2 group IIC)
- PLA2G2D (phospholipase A2 group IID)
- PLA2G2E (phospholipase A2 group IIE)
- PLA2G2F (phospholipase A2 group IIF)
- PLA2G3 (phospholipase A2 group III)
- PLA2G4A (phospholipase A2 group IVA)
- PLA2G4B (phospholipase A2 group IVB)
- PLA2G4C (phospholipase A2 group IVC)
- PLA2G4D (phospholipase A2 group IVD)
- PLA2G4E (phospholipase A2 group IVE)
- PLA2G4F (phospholipase A2 group IVF)
- PLA2G5 (phospholipase A2 group V)
- PLA2G6 (phospholipase A2 group VI)
- PLB1 (phospholipase B1)
- PLCD3 (phospholipase C delta 3)
- PLD1 (phospholipase D1)
- PLD2 (phospholipase D2)
- PLD3 (phospholipase D family member 3)
- PLD4 (phospholipase D family member 4)
- PLD6 (phospholipase D family member 6)
- PLSCR1 (phospholipid scramblase 1)
- PLSCR2 (phospholipid scramblase 2)
- PLSCR3 (phospholipid scramblase 3)
- PLSCR4 (phospholipid scramblase 4)
- PLSCR5 (phospholipid scramblase family member 5)
- PLTP (phospholipid transfer protein)
- PNPLA6 (patatin like domain 6, lysophospholipase)
- PTDSS1 (phosphatidylserine synthase 1)
- SCGB1A1 (secretoglobin family 1A member 1)
- SGMS1 (sphingomyelin synthase 1)
- SGMS2 (sphingomyelin synthase 2)

Set: PC(18:0/20:2(11Z,14Z))
Link: http://www.hmdb.ca/metabolites/HMDB08045
